Chronic Low Back Pain
Homo sapiens, Harmonizome dataset DisGeNET Gene-Disease Associations

Link: https://www.disgenet.org/browser/0/1/0/C0457949
Set type: disease
Association: gene-disease associations curated from genetic association studies
Measurement: genetic association by data aggregation from genome-wide association and other genetic association studies

Genes (39):
SCLY CISD3 MAP3K10 OPRM1 FAAH DNMT1 SPR NKTR PAM BSCL2 SHCBP1 ROM1 COMT CD5L CNTN3 KCNJ6 SPARC CNR1 LRIT1 NR0B2 CD69 LBP RPE CD6 MCF2L2
CNR2 MSTO1 BDNF CDK9 SPEN POMC TLR4 TRPV1 MPST CXCL8 NGF ZNF35 TSPO XRCC3
